# intrahepatic bile duct epithelial cell

Organism: Danio rerio
Source: FishEnrichr library Phenotype GeneRIF Predicted zscore
Set type: genes predicted for the term from their co-expression with genes already linked to it

Genes (67):
- dlc (deltaC)
- sod1 (superoxide dismutase 1, soluble)
- cat (catalase)
- dhrs9 (dehydrogenase/reductase 9)
- cyp27b1 (cytochrome P450 family 27 subfamily B member 1)
- park7 (parkinson protein 7)
- enc3 (ectodermal-neural cortex 3)
- leg1.1 (liver-enriched gene 1, tandem duplicate 1)
- fn1b (fibronectin 1b)
- eepd1 (endonuclease/exonuclease/phosphatase family domain containing 1)
- cobl (cordon-bleu WH2 repeat protein)
- esr2a (estrogen receptor 2a)
- apoc1 (apolipoprotein C1)
- soat2 (sterol O-acyltransferase 2)
- ttpa (tocopherol (alpha) transfer protein)
- plxnb2a.1 (plexin b2a, tandem duplicate 1)
- cxadr (CXADR cell adhesion molecule)
- foxa3 (forkhead box A3)
- bmp2a (bone morphogenetic protein 2a)
- sdc2 (syndecan 2)
- pllp (plasmolipin)
- osbpl2b (oxysterol binding protein-like 2b)
- slc31a1 (solute carrier family 31 member 1)
- gamt (guanidinoacetate N-methyltransferase)
- cyp3a65 (cytochrome P450, family 3, subfamily A, polypeptide 65)
- shbg (sex hormone-binding globulin)
- cdo1 (cysteine dioxygenase, type I)
- esr2b (estrogen receptor 2b)
- fgf19 (fibroblast growth factor 19)
- dio2 (iodothyronine deiodinase 2)
- onecutl (one cut domain, family member, like)
- hsd17b4 (hydroxysteroid 17-beta dehydrogenase 4)
- rdh1 (retinol dehydrogenase 1)
- hamp (hepcidin antimicrobial peptide)
- dio1 (iodothyronine deiodinase 1)
- slc2a2 (solute carrier family 2 member 2)
- csad (cysteine sulfinic acid decarboxylase)
- met (MET proto-oncogene, receptor tyrosine kinase)
- nr5a2 (nuclear receptor subfamily 5, group A, member 2)
- igf1 (insulin like growth factor 1)
- st3gal7 (ST3 beta-galactoside alpha-2,3-sialyltransferase 7)
- foxa2 (forkhead box A2)
- mecp2 (methyl CpG binding protein 2)
- mttp (microsomal triglyceride transfer protein)
- igf2a (insulin like growth factor 2a)
- aldh8a1 (aldehyde dehydrogenase 8 family, member A1)
- myo1b (myosin IB)
- agt (angiotensinogen)
- anxa4 (annexin A4)
- igf2b (insulin like growth factor 2b)
- kcng4b (potassium voltage-gated channel modifier subfamily G member 4b)
- cldn15lb (claudin 15-like b)
- tm4sf5 (transmembrane 4 L six family member 5)
- leg1.2 (liver-enriched gene 1, tandem duplicate 2)
- slc26a3.1 (solute carrier family 26 member 3)
- angptl6 (angiopoietin like 6)
- tm4sf4 (transmembrane 4 L six family member 4)
- rbp4 (retinol binding protein 4, plasma)
- gpx4a (glutathione peroxidase 4a)
- slco1d1 (solute carrier organic anion transporter family, member 1D1)
- hnf1ba (HNF1 homeobox Ba)
- slc26a2 (solute carrier family 26 member 2)
- furina (furin, paired basic amino acid cleaving enzyme a)
- ihha (Indian hedgehog signaling molecule a)
- f10 (coagulation factor X)
- gata6 (GATA binding protein 6)
- gcgra (glucagon receptor a)
